# positive regulation of neutrophil chemotaxis

Organism: Macaca mulatta
Source: Gene Ontology annotations
Aspect: biological process
Evidence codes: IEA electronic annotation

Any process that increases the frequency, rate, or extent of neutrophil chemotaxis. Neutrophil chemotaxis is the directed movement of a neutrophil cell, the most numerous polymorphonuclear leukocyte found in the blood, in response to an external stimulus, usually an infection or wounding.

Genes annotated directly: involved in, IEA (19):
- C1QBP (complement C1q binding protein)
- C3AR1 (complement C3a receptor 1)
- C5AR1 (complement C5a receptor 1)
- CAMK1D (calcium/calmodulin dependent protein kinase ID)
- CCL19 (C-C motif chemokine ligand 19)
- CCL21 (C-C motif chemokine ligand 21)
- CCR7 (C-C motif chemokine receptor 7)
- CD74 (CD74 molecule)
- DAPK2 (death associated protein kinase 2)
- DNM1L (dynamin 1 like)
- IL23A (interleukin 23 subunit alpha)
- MCU (mitochondrial calcium uniporter)
- MDK (midkine)
- MOSPD2 (motile sperm domain containing 2)
- NCKAP1L (NCK associated protein 1 like)
- PERP (p53 apoptosis effector related to PMP22)
- RAC1 (Rac family small GTPase 1)
- RAC2 (Rac family small GTPase 2)
- THBS4 (thrombospondin 4)

Identifier: GO:0090023
Parent terms: is a positive regulation of granulocyte chemotaxis; is a regulation of neutrophil chemotaxis; is a positive regulation of neutrophil migration
Regulates: positively regulates neutrophil chemotaxis
